Disease: common variable immunodeficiency 1
Species: Rattus norvegicus
Database: Rat Genome Database disease ontology annotations
Description: A common variable immunodeficiency that has material basis in homozygous mutation in the ICOS gene on chromosome 2q33.
Identifier: DOID:0081144
Synonyms: ANTIBODY DEFICIENCY DUE TO ICOS DEFECT; CVID1
Parent terms: is a autosomal recessive disease; is a common variable immunodeficiency
Evidence codes: ISO sequence orthology

Genes annotated directly (3):
- Tnfrsf13b (TNF receptor superfamily member 13B): ISO from ClinVar PMID:1600708
- Icos (inducible T-cell co-stimulator): ISO from OMIM; ISO from ClinVar PMID:11343122
- Nfkb2 (nuclear factor kappa B subunit 2): ISO from ClinVar
